Organism: Homo sapiens
Source: Harmonizome dataset HMDB Metabolites of Enzymes
Set type: metabolite
Association: protein-metabolite associations by manual literature curation
Measurement: association by literature curation

Genes (34):
- LIPF (lipase F, gastric type)
- CPT2 (carnitine palmitoyltransferase 2)
- MOGAT2 (monoacylglycerol O-acyltransferase 2)
- SLC27A1 (solute carrier family 27 member 1)
- PNLIP (pancreatic lipase)
- PNPLA4 (patatin like domain 4, phospholipase and triacylglycerol lipase)
- PNLIPRP1 (pancreatic lipase related protein 1)
- CPT1B (carnitine palmitoyltransferase 1B)
- MGLL (monoglyceride lipase)
- CES1 (carboxylesterase 1)
- CD36 (CD36 molecule (CD36 blood group))
- LIPA (lipase A, lysosomal acid type)
- PNPLA3 (patatin like domain 3, 1-acylglycerol-3-phosphate O-acyltransferase)
- APOC3 (apolipoprotein C3)
- LPL (lipoprotein lipase)
- APOA5 (apolipoprotein A5)
- MTTP (microsomal triglyceride transfer protein)
- CEL (carboxyl ester lipase)
- CPT1A (carnitine palmitoyltransferase 1A)
- DGAT1 (diacylglycerol O-acyltransferase 1)
- LIPC (lipase C, hepatic type)
- PNLIPRP2 (pancreatic lipase related protein 2 (gene/pseudogene))
- APOA1 (apolipoprotein A1)
- APOE (apolipoprotein E)
- PLB1 (phospholipase B1)
- P4HB (prolyl 4-hydroxylase subunit beta)
- APOB (apolipoprotein B)
- CETP (cholesteryl ester transfer protein)
- MOGAT1 (monoacylglycerol O-acyltransferase 1)
- APOA4 (apolipoprotein A4)
- MOGAT3 (monoacylglycerol O-acyltransferase 3)
- LIPG (lipase G, endothelial type)
- LIPE (lipase E, hormone sensitive type)
- DGAT2 (diacylglycerol O-acyltransferase 2)

Gene set: TG(14:1(9Z)/18:3(9Z,12Z,15Z)/22:5(7Z,10Z,13Z,16Z,19Z))
Link: http://www.hmdb.ca/metabolites/HMDB48273
